Organism: Homo sapiens
Source: DGIdb

Targets (5):
- ADORA1 (adenosine A1 receptor): agonist; GuideToPharmacology
- ADORA2A (adenosine A2a receptor): agonist; ChEMBL, GuideToPharmacology, TEND, TTD, TdgClinicalTrial
- ADORA2B (adenosine A2b receptor): agonist; GuideToPharmacology
- ADORA3 (adenosine A3 receptor): agonist; GuideToPharmacology
- AMPD1 (adenosine monophosphate deaminase 1): PharmGKB

Compound: REGADENOSON ANHYDROUS
